Organism: Homo sapiens
Source: miEAA, miRWalk GO mature

microRNAs (6):
hsa-let-7b-5p hsa-miR-1-3p hsa-miR-125b-5p hsa-miR-26b-5p hsa-miR-335-5p hsa-miR-455-3p

microRNA set: GO0005105 type 1 fibroblast growth factor receptor binding
